# autonomic ganglion

Organism: Mus musculus
Source: Alliance of Genome Resources curated wild-type expression
Aspect: anatomical structure
Further genes annotated only to more specific terms: 814

Genes expressed here (18):
- Eef2k (eukaryotic elongation factor-2 kinase): (TS27, RNA in situ) PMID:12213630
- Dixdc1 (DIX domain containing 1): (TS25, RNA in situ) PMID:16378754; (TS22, RNA in situ) PMID:16378754
- Dcx (doublecortin): (TS22, RNA in situ) PMID:16869982
- Tub (TUB bipartite transcription factor): (TS24, RNA in situ) PMID:9700199; (TS26, RNA in situ) PMID:9700199; 1 more
- Retreg1 (reticulophagy regulator 1): (TS22, RNA in situ) PMID:19838196
- Dclk1 (doublecortin-like kinase 1): (TS22, immunohistochemistry) PMID:11124993; (TS22, RNA in situ) PMID:16869982
- Sox10 (SRY (sex determining region Y)-box 10): (TS19, RNA in situ) PMID:39555938; (TS19, immunohistochemistry) PMID:21674689; 1 more
- Phox2b (paired-like homeobox 2b): (TS19, immunohistochemistry) PMID:21674689
- Jph4 (junctophilin 4): (TS23, RNA in situ) PMID:14559359
- Uchl1 (ubiquitin carboxy-terminal hydrolase L1): (TS23, immunohistochemistry) PMID:12798294; (TS22, knock-in reporter) PMID:24123561
- Dclk2 (doublecortin-like kinase 2): (TS22, RNA in situ) PMID:16869982
- Tmeff1 (transmembrane protein with EGF-like and two follistatin-like domains 1): (TS23, RNA in situ) PMID:11025219
- Gap43 (growth associated protein 43): (TS19, immunohistochemistry) PMID:12106019; (TS23, immunohistochemistry) PMID:12106019; 8 more
- Ano3 (anoctamin 3): (TS22, RNA in situ) PMID:19059364; (TS23, RNA in situ) PMID:19059364
- Atp6v1b1 (ATPase, H+ transporting, lysosomal V1 subunit B1): (TS23, RNA in situ) PMID:21267068
- Tubb3 (tubulin, beta 3 class III): (TS22, immunohistochemistry) PMID:20840354
- Ano6 (anoctamin 6): (TS22, RNA in situ) PMID:19059364
- Jph3 (junctophilin 3): (TS23, RNA in situ) PMID:14559359

Identifier: EMAPA:18221
Parent terms: is a peripheral nervous system ganglion; part of autonomic nervous system
Child terms with annotated genes: sympathetic ganglion (812); paraganglion of Zuckerkandl (4); parasympathetic ganglion (30); enteric ganglion (19)
